BRWD3
Drosophila melanogaster, TransmiR v3, ChIP-seq

Level 1: binding at a predicted promoter (1):
dme-mir-10404
